torsion dystonia 7
Rattus norvegicus, Rat Genome Database disease ontology annotations

A focal dystonia that is characterized by predominantly cervical dystonia that has material basis in autosomal dominant inheritance of variation in the chromosome region 18p.

Identifier: DOID:0090040
Synonyms: DYT7; primary adult-onset torsion dystonia; primary cervical dystonia; torsion dystonia, focal adult-onset
Parent terms: is a autosomal dominant disease; is a focal dystonia
Evidence codes: ISO sequence orthology

Genes annotated directly (1):
- Ciz1 (CDKN1A interacting zinc finger protein 1): ISO from CTD PMID:22447717
